Organism: Mus musculus
Source: MSigDB 2026.2.Mm, GO molecular function

Members (5):
- Erbb3 (erb-b2 receptor tyrosine kinase 3)
- Itga6 (integrin alpha 6)
- Itgav (integrin alpha V)
- Itgb3 (integrin beta 3)
- Itgb4 (integrin beta 4)

Set: GOMF_NEUREGULIN_BINDING
neuregulin binding
Exact source: GO:0038132
